Organism: Homo sapiens
Source: Harmonizome dataset DGIdb Drug Targets 2026
Set type: drug
Association: protein-drug associations by data aggregation and curation
Measurement: association by data aggregation

Genes (7):
KDR, RAF1, FLT1, KIT, CSF1R, FLT4, CYP3A4

Set: OSI-930
Link: https://dgidb.org/results?searchType=drug&searchTerms=OSI-930
